Relations of Homo sapiens MAGEB1 in curated interaction databases, through Pathway Commons

MAGEB1 interacts with AKT1 (BioGRID) [PMID 34941261]; EID2 (BioGRID) [PMID 21364888]; EID3 (BioGRID) [PMID 21364888]; MDM4 (BioGRID) [PMID 25590999]; NEDD4L (BioGRID) [PMID 19953087]; NSMCE4A (BioGRID) [PMID 21364888]; SRPK1 (IntAct/BioGRID) [PMID 23602568]; SRPK2 (IntAct/BioGRID) [PMID 23602568].